Organism: Gallus gallus
Source: miEAA, miRBase Seed family mature

microRNAs (1):
- gga-miR-1572

microRNA set: AACCUGA
